Organism: Homo sapiens
Source: Alliance of Genome Resources disease annotations
Evidence codes: IAGP association of genotype and phenotype; IEA electronic annotation

Associated genes (1):
- DNAAF3 (dynein axonemal assembly factor 3): implicated via orthology, IEA based on Dnaaf3 (Mmu) | implicated, IAGP

Disease: primary ciliary dyskinesia 2
A primary ciliary dyskinesia that is characterized by autosomal recessive inheritance with inner and outer dynein arm defect, otitis media, sinusitis, chronic cough, recurrent respiratory infections, and variable occurence of laterality defects and has material basis in homozygous mutation in the DNAAF3 gene on chromosome 19q13.
Identifier: DOID:0110626
Synonyms: CILD2; DNAAF3-RELATED CONDITION; primary ciliary dyskinesia 2, with or without situs inversus
Parent terms: is a primary ciliary dyskinesia
